Compounds and their targets, DrugCentral
Organism: Homo sapiens

bietamiverine: CHRM1 (pKi 6.57; gpcr); CHRM2 (pKi 5.99; gpcr); CHRM3 (pKi 6.73; gpcr)
dexetimide: CHRM2 (antagonist; mechanism of action; pKi 8.9; gpcr)
cyclopentolate: CHRM3 (antagonist; mechanism of action; gpcr)
sofpironium bromide: CHRM3 (inhibitor; mechanism of action; gpcr)
cisatracurium: CHRNA1 (antagonist; mechanism of action; pIC50 8; ion channel); CHRNB1 (antagonist; mechanism of action; pIC50 8; ion channel); CHRND (antagonist; mechanism of action; pIC50 8; ion channel)
pentolonium: CHRNA10 (ion channel); CHRNB4 (antagonist; mechanism of action; ion channel); CHRNA3 (antagonist; mechanism of action; ion channel)
cotinine: CHRNA2 (ion channel)
levomenol: CHRNA7 (pIC50 5.51; ion channel); STAT3 (pIC50 4.14; transcription factor)
cytisine: CHRNA7 (pKi 5.85; ion channel)
lubiprostone: CLCN2 (opener; mechanism of action; ion channel)
nabilone: CNR1 (agonist; mechanism of action; pKi 8.4; gpcr); CNR2 (pKi 8.2; gpcr)
palmidrol: CNR1 (pKi 5.301; gpcr); CNR2 (pKi 5.301; gpcr); GPR55 (agonist; pEC50 8.4; gpcr)
flopropione: COMT (inhibitor; mechanism of action; enzyme)
opicapone: COMT (inhibitor; mechanism of action; pKi 9; enzyme)
carglumic acid: CPS1 (positive allosteric modulator; mechanism of action; enzyme)
levocarnitine: CPT1A (enzyme)
pomalidomide: CRBN (modulator; mechanism of action; pEC50 6.577; cytosolic other)
succinimide: CRBN (pKi 4.58; cytosolic other)
corticorelin: CRHR2 (agonist; pKd 7.4; gpcr); CRHR1 (agonist; mechanism of action; pKd 8.481; gpcr)
sargramostim: CSF2RA (agonist; mechanism of action; pKd 8.301; membrane receptor); CSF2RB (agonist; mechanism of action; pKd 8.301; membrane receptor)
pegfilgrastim: CSF3R (activator; mechanism of action; membrane receptor)
filgrastim: CSF3R (activator; mechanism of action; membrane receptor)
lipegfilgrastim: CSF3R (activator; mechanism of action; membrane receptor)
lenograstim: CSF3R (activator; mechanism of action; membrane receptor)
ipilimumab: CTLA4 (antibody binding; mechanism of action; surface antigen)
rose bengal: CTRC (pIC50 4.3; enzyme); GLB1 (pIC50 4.1; enzyme)
teicoplanin aglycone: CTSL (inhibitor; mechanism of action; pIC50 5.78; enzyme)
vaniprevir: CTSS (pIC50 4.11; enzyme)
simeprevir: CTSS (pIC50 6.1; enzyme)
fadrozole: CYP11B1 (inhibitor; pIC50 8.2; enzyme); CYP11B2 (inhibitor; pIC50 9.1; enzyme); CYP19A1 (inhibitor; mechanism of action; pKi 10.3; enzyme)
isoconazole: CYP17A1 (pKi 6.21; enzyme); IDO1 (pIC50 4.64; enzyme)
tioconazole: CYP17A1 (pKi 6.3; enzyme)
aminoglutethimide: CYP19A1 (inhibitor; mechanism of action; pIC50 5.11; enzyme); TBXAS1 (pIC50 4.73; enzyme); CYP11A1 (inhibitor; mechanism of action; enzyme)
anastrozole: CYP19A1 (inhibitor; mechanism of action; pIC50 6.222; enzyme)
letrozole: CYP19A1 (inhibitor; mechanism of action; pIC50 8.22; enzyme); CYP11B1 (pIC50 5.58; enzyme); CYP11B2 (pIC50 5.85; enzyme)
vorozole: CYP19A1 (inhibitor; mechanism of action; pIC50 8.86; enzyme)
testolactone: CYP19A1 (inhibitor; mechanism of action; pKi 4.46; enzyme)
osilodrostat: CYP19A1 (pIC50 6.07; enzyme); CYP11B2 (inhibitor; pIC50 9.15; enzyme); CYP11B1 (inhibitor; mechanism of action; pIC50 8.6; enzyme)
formestane: CYP19A1 (pKi 7.569; enzyme)
khellin: CYP1A1 (pKi 5.42; enzyme)
